Disease: Familial Myoclonus 1
Species: Homo sapiens
Database: Rat Genome Database disease ontology annotations
Identifier: DOID:9009015
Synonyms: familial cortical myoclonus; FCM; MYOCL1
Parent terms: is a Familial Myoclonus
Evidence codes: IAGP association of genotype and phenotype

Genes annotated directly (1):
- NOL3 (nucleolar protein 3): IAGP from OMIM; IAGP from ClinVar PMID:25741868
